Gene set: MP_DYSTONIA
Species: Mus musculus
Database: MSigDB 2026.2.Mm, Mammalian Phenotype Ontology
Description: impairment of muscle tone resulting in prolonged muscle contraction and involuntary movements such as repetitive movements, or twisting or writhing of the limbs
Exact source: MP:0005323

Members (25):
- Cacna1a (calcium channel, voltage-dependent, P/Q type, alpha 1A subunit)
- Htra2 (HtrA serine peptidase 2)
- Scn8a (sodium channel, voltage-gated, type VIII, alpha)
- Ppargc1a (peroxisome proliferative activated receptor, gamma, coactivator 1 alpha)
- Twist2 (twist basic helix-loop-helix transcription factor 2)
- Hipk2 (homeodomain interacting protein kinase 2)
- Sox2 (SRY (sex determining region Y)-box 2)
- Slc39a14 (solute carrier family 39 (zinc transporter), member 14)
- Ercc1 (excision repair cross-complementing rodent repair deficiency, complementation group 1)
- Vps16 (VSP16 CORVET/HOPS core subunit)
- Dst (dystonin)
- Tor1a (torsin family 1, member A (torsin A))
- Inpp4a (inositol polyphosphate-4-phosphatase, type I)
- Pcdh15 (protocadherin 15)
- Ttpa (tocopherol (alpha) transfer protein)
- Th (tyrosine hydroxylase)
- Prrt2 (proline-rich transmembrane protein 2)
- Atcay (ATCAY kinesin light chain interacting caytaxin)
- Pex7 (peroxisomal biogenesis factor 7)
- Slc26a4 (solute carrier family 26, member 4)
- Tubb4a (tubulin, beta 4A class IVA)
- Lamb1 (laminin B1)
- Pts (6-pyruvoyl-tetrahydropterin synthase)
- 2310039L15Rik (RIKEN cDNA 2310039L15 gene)
- Atp1a3 (ATPase, Na+/K+ transporting, alpha 3 polypeptide)
